# remission

Organism: Homo sapiens
Source: Harmonizome dataset GeneRIF Biological Term Annotations
Set type: biological term
Association: gene-biological term associations from literature-supported statements describing functions of genes
Measurement: association by literature curation

Genes (163):
IL7, PARK7, NPM1, HSD11B1, BAALC, BDNF, MVP, HAVCR2, PIM2, KMT2E, POU2AF1, CXCL9, JAK2, MAPK1, IL18, HLA-DRB1, ANGPT2, MIR181B1, HPX, VEGFC, ALK, SLC25A4, ABCA1, TAC1, TG,
NME1, CXCR3, FAAH, CXCL10, GSTO2, REN, GSTP1, ADRB2, CRP, MIR20A, TFRC, MTHFR, TP53, HOXA9, VCAM1, TNFRSF6B, PML, APOE, PDGFRA, CTLA4, LMO2, OXTR, ID4, IL6, BAG1,
SCN9A, TCL1A, HOGA1, CD46, TRIP12, SLC18A2, STAT5B, IL17A, CD2, TGFBR1, S100A9, CHI3L1, TOP2A, WT1, PSMA2, IL1B, LCN2, ABL1, PTPN22, TIMP1, BMI1, ADAMTS13, ACAP1, ESR1, HAVCR1,
PDGFRB, TPH1, CD59, IL10, NUCB2, JAK1, SLC6A4, TGFB1, P2RX7, TERT, NPHS1, GATA1, HTR2A, CDKN1A, IL18R1, IL1RN, CD34, LEP, PKM, CXCL13, MIR181B2, CD40LG, SMAD7, TERC, FKBP5,
ASMT, NOTCH1, CYP2D6, NFKB1, CDX2, ADIPOQ, PF4, GATA2, ABCB1, FLT3, TET2, GRIK4, PON1, PTGS2, ICAM1, TNFAIP3, HMGB1, RASGRP1, CD58, EGFR, CD274, MKI67, IL12A, TNF, RNF128,
CYP2C19, KMT2A, ERBB2, VWF, TLR9, NPY, HMOX1, HNF4A, FOXP3, HLA-G, OVGP1, CCR5, MMP3, BCR, BCL2, TNFRSF8, GHRL, COMT, ADRA2A, POU2F1, MAPK3, RARA, GH1, FLG, RAC1,
CREB1, HOXB4, ADA, FCN1, CALCA, GNAS, IFNG, BIRC7, DNMT3A, ENPP3, C4B, INS, CETP
